SNAPC2 (small nuclear RNA activating complex polypeptide 2)
Homo sapiens, ChEA3 tissue library, lung

Content: genes co-expressed with the factor in samples of this tissue

Co-expressed genes (300):
PRR7 FAM174C MRPL44 ATG4D CLPP THAP4 RNF126 ADRM1 DOHH ALDOA NOC4L SLC61A1 UBL7 FBXL15 TPI1 ZNF581 PFN1 DNAAF2 DDX49 PPP4C SCAND1 EMC6 KEAP1 SSNA1 ZNHIT2
TMUB1 MED10 C1orf122 UQCRFS1P1 ZNF296 MIF AIP TECR MAF1 ENDOG TPRA1 CHST7 PRELID1 COPE REEP4 AURKAIP1 SLC25A11 STUB1 MOSPD3 POP7 NCBP2AS2 MPG LMAN2 NXT1 RCE1
DHPS CLIC1 TMEM11 EIF3G BCL7B MLST8 ELOF1 ACD PPP1CA NUBP2 CPTP ZNF524 WDR54 ZNF668 TBL3 PDXP CCDC124 GATA3 ALKBH1 CDC34 SHARPIN MED30 CDK5 ZNF622 RPS19BP1
GAPDH SF3B5 MRPS34 DRG1 FARSA RPP38 CPNE1 EMD SSBP4 IDH3G BABAM1 CDK2AP2 ANTKMT KCTD5 RNF113A AKR7A2 MRPL10 DCXR MAD2L2 YDJC PDRG1 DGUOK PAXX ERI3 SMIM29
C1orf35 PPP1R35 TBCC TSSC4 SDHB LSM4 FPGS ATP5F1D PQBP1 LSM10 NR1H2 COMMD5 COX6A1 CLP1 GUK1 RRP9 MIIP MVB12A EMC9 METTL26 CSNK2B DGCR6L ZC3H3 TUSC2 NHP2
DEXI TMEM203 PGLS PPP2R5D HAX1 RAD23A ABHD8 TRIR BCL2L12 MAP1S PPIH TOR2A JOSD2 CISD2 RNASEK TRABD AHSA1 CA5BP1 ARPC5L SLC25A1 YJU2 NDUFA12 KIF22 GPKOW MUL1
POLE4 CCDC12 CCDC85B CITED4 SNRNP27 PUF60 ADAT3 PUSL1 FBXL14 SSU72 PACC1 MRPL34 PARL EIF3FP3 EIF4EP2 TSR3 TRAF2 FASTK PIN1 RNF25 PSMB2 OXLD1 NTMT1 NDUFB8 PEX39
TMED1 PAGR1 ADA NR2C2AP RPF1 NUDC RPP25 SIRT7 GLRX2 WDR18 FBXW5 NMB FZR1 MRPL41 CNNM3 HSPE1-MOB4 STX10 UBE2D2 RNPS1 GPX4 LDHA GPATCH3 TUT1 FCHO1 PREB
BYSL LAMTOR5 HDHD5 MAD1L1 TTC9C SF3A2 ZFPL1 ETHE1 LAGE3 MRPL38 CCDC22 PINX1 DAXX EEFSEC CDC26 H1-10 TXN BCAP31 SNRPA MYG1 TXNDC12 BRMS1 CYC1 COX8A SLC25A39
YARS1 NAA10 RNF114 ECI1 ELP5 GRWD1 ORAI1 BLOC1S4 RTCB C17orf58 MED16 KRT10 TOE1 MRPL4 TMEM238 SGTA MRPS26 HMCES RANGRF TRPT1 RAB39B ZNF653 GORASP2 GPS1 SNW1
MAP2K2 FBXL6 CCDC51 ADCK2 PIGV MZT2B SURF2 TFG PPP2CA ABT1 GADD45GIP1 NR1D1 PPP1R14B DPM2 SPATA2 ZDHHC12 STX5 PSMA5 LRRC42 LENG1 DUS3L HIGD2A ECSIT GS1-124K5.12 TOMM34
NDUFB4 ZNF775 YRDC MRPL2 NT5C NFU1 GCDH MRPL37 MRPL18 PDCL3 NME3 NELFE BACC1 RAB5IF SRSF9 CTU2 PLEKHN1 CIAO2B WDR53 SGF29 NFKBIE PSMC3 DNPEP POLRMT ZNF593
